Organism: Homo sapiens
Source: Harmonizome dataset GeneSigDB Published Gene Signatures
Set type: PubMedID
Association: gene-PubMedID associations by PubMedID of publication reporting gene signature
Measurement: association by data aggregation

Genes (47):
PSMD1 HK2 CLDN7 APP COL6A2 MRPL27 CALM1 MTHFD2 SPRED2 CDH3 ALKBH5 PREB CMC2 TBCE NDUFB8 PFN1 TMEM186 ME1 GALNS TALDO1 EIF5B PSEN1 SEMA4D RHEB LRRC37B
DHCR24 HNMT PLEC LAPTM5 KARS1 PABIR2 CLTC NPC2 NONO COPB1 YBX1 XRN2 SULF2 TXNDC9 CD59 KIAA1217 VIRMA MYRF AAK1 PLS3 GGA2 MTPN

Gene list: 15300801-Table2
Study: PMID:15300801
Link: http://genesigdb.org/genesigdb/signaturedetail.jsp?signatureId=15300801-Table2
